# SRP-dependent cotranslational protein targeting to membrane, signal sequence recognition

Organism: Canis lupus familiaris
Source: Gene Ontology annotations
Aspect: biological process
Evidence codes: IBA biological aspect of ancestor; IEA electronic annotation; IMP mutant phenotype

The process in which SRP binds to the signal peptide in a nascent protein, causing protein elongation to pause, during cotranslational membrane targeting.

Genes annotated directly (3):
- A0A8I3Q8C5: involved in, IBA; IEA
- SRP19 (signal recognition particle 19): involved in, IBA; IEA
- SRP54 (signal recognition particle 54): involved in, IMP PMID:16469117

Genes annotated directly: involved in, IEA (20):
- Canis lupus familiaris (dog) Metazoan signal recognition particle RNA (ENSCAFG00040018826.1, ENSCAFG00845029416.1)
- Canis lupus familiaris (dog) Metazoan signal recognition particle RNA (ENSCAFG00000049202.2, ENSCAFG00030012750.1, ENSCAFG00040023163.1, ENSCAFG00845030746.1)
- Canis lupus familiaris (dog) Metazoan signal recognition particle RNA (ENSCAFG00000042237.2, ENSCAFG00040017067.1, ENSCAFG00845006614.1)
- Canis lupus familiaris (dog) Metazoan signal recognition particle RNA (ENSCAFG00030016144.1, ENSCAFG00845027950.1)
- Canis lupus familiaris (dog) Metazoan signal recognition particle RNA (ENSCAFG00000041444.2, ENSCAFG00030013957.1, ENSCAFG00040017535.1, ENSCAFG00845028701.1)
- Canis lupus familiaris (dog) Metazoan signal recognition particle RNA (ENSCAFG00000042153.2, ENSCAFG00845027846.1)
- Canis lupus familiaris (dog) Metazoan signal recognition particle RNA (ENSCAFG00000041229.2, ENSCAFG00040022706.1, ENSCAFG00845019535.1)
- Canis lupus familiaris (dog) Metazoan signal recognition particle RNA (ENSCAFG00000042373.2, ENSCAFG00030001011.1, ENSCAFG00845017372.1)
- Canis lupus familiaris (dog) Metazoan signal recognition particle RNA (ENSCAFG00000049651.2, ENSCAFG00030000723.1, ENSCAFG00040007484.1, ENSCAFG00845000305.1)
- Canis lupus familiaris (dog) Metazoan signal recognition particle RNA (ENSCAFG00000048994.2, ENSCAFG00030002007.1, ENSCAFG00040003592.1, ENSCAFG00845004844.1)
- Canis lupus familiaris (dog) Metazoan signal recognition particle RNA (ENSCAFG00000042252.2, ENSCAFG00030010340.1, ENSCAFG00040007228.1, ENSCAFG00845023427.1)
- Canis lupus familiaris (dog) Metazoan signal recognition particle RNA (ENSCAFG00000055364.1, ENSCAFG00030000284.1, ENSCAFG00040002834.1, ENSCAFG00845002520.1)
- Canis lupus familiaris (dog) Metazoan signal recognition particle RNA (ENSCAFG00000047230.2, ENSCAFG00030014736.1, ENSCAFG00040017318.1, ENSCAFG00845017955.1)
- Canis lupus familiaris (dog) Metazoan signal recognition particle RNA (ENSCAFG00040017988.1, ENSCAFG00845027990.1)
- RN7SL1 (RNA, 7SL, cytoplasmic 1)
- Canis lupus familiaris (dog) Metazoan signal recognition particle RNA (ENSCAFG00000045185.2, ENSCAFG00845007298.1)
- Canis lupus familiaris (dog) Metazoan signal recognition particle RNA (ENSCAFG00000042820.2, ENSCAFG00030012587.1, ENSCAFG00040019941.1, ENSCAFG00845030461.1)
- Canis lupus familiaris (dog) Metazoan signal recognition particle RNA (ENSCAFG00000042196.2, ENSCAFG00030020076.1, ENSCAFG00040019631.1, ENSCAFG00845026798.1)
- Canis lupus familiaris (dog) Metazoan signal recognition particle RNA (ENSCAFG00000042920.2, ENSCAFG00030013681.1, ENSCAFG00040013118.1, ENSCAFG00845027805.1)
- Canis lupus familiaris (dog) Metazoan signal recognition particle RNA (ENSCAFG00000045780.2, ENSCAFG00040011603.1, ENSCAFG00845017566.1)

Complexes and other annotated entities (17):
- 7S RNA from Canis lupus familiaris (PDB 4UE5, chain A): involved in, IEA
- 7S RNA from Canis lupus familiaris (PDB 6R6G, chain AF): involved in, IEA
- familiaris (dog) Metazoan signal recognition particle RNA (ENSCAFG00000041983.2, ENSCAFG00030024497.1): involved in, IEA
- familiaris (dog) Metazoan signal recognition particle RNA (ENSCAFG00000048650.2, ENSCAFG00040025509.1): involved in, IEA
- familiaris (dog) Metazoan signal recognition particle RNA (ENSCAFG00030000652.1): involved in, IEA
- familiaris (dog) Metazoan signal recognition particle RNA (ENSCAFG00030003454.1): involved in, IEA
- familiaris (dog) Metazoan signal recognition particle RNA (ENSCAFG00030011033.1): involved in, IEA
- familiaris (dog) Metazoan signal recognition particle RNA (ENSCAFG00030011574.1): involved in, IEA
- familiaris (dog) Metazoan signal recognition particle RNA (ENSCAFG00030014267.1): involved in, IEA
- familiaris (dog) Metazoan signal recognition particle RNA (ENSCAFG00030020741.1): involved in, IEA
- familiaris (dog) Metazoan signal recognition particle RNA (ENSCAFG00030020882.1, ENSCAFG00040021355.1): involved in, IEA
- familiaris (dog) Metazoan signal recognition particle RNA (ENSCAFG00040001524.1): involved in, IEA
- familiaris (dog) Metazoan signal recognition particle RNA (ENSCAFG00040007127.1): involved in, IEA
- familiaris (dog) Metazoan signal recognition particle RNA (ENSCAFG00040017679.1): involved in, IEA
- SRP RNA from Canis lupus familiaris (PDB 7OBQ, chain 1): involved in, IEA
- SRP RNA from Canis lupus familiaris (PDB 7OBR, chain 1): involved in, IEA
- SRP S domain from Canis lupus familiaris (PDB 1RY1, chain A): involved in, IEA

Identifier: GO:0006617
Synonyms: signal sequence recognition during SRP-dependent cotranslational protein targeting to membrane; SRP-dependent cotranslational membrane targeting, signal sequence recognition; SRP-dependent cotranslational protein-membrane targeting, signal sequence recognition
Parent terms: is a protein-containing complex assembly; part of SRP-dependent cotranslational protein targeting to membrane
